Module: M10.2 Protein synthesis
Species: Homo sapiens
Database: BloodGen3 blood transcription modules
Module aggregate: A9
Method: co-expression across 16 blood transcriptome conditions

Genes (19):
- C19ORF31
- EEF1A1 (eukaryotic translation elongation factor 1 alpha 1)
- F2R (coagulation factor II thrombin receptor)
- FTL (ferritin light chain)
- H3-3A (H3.3 histone A)
- HBA2 (hemoglobin subunit alpha 2)
- HBB (hemoglobin subunit beta)
- IFT38 (intraflagellar transport 38)
- LAIR1 (leukocyte associated immunoglobulin like receptor 1)
- LOC388720
- OAZ1 (ornithine decarboxylase antizyme 1)
- RPL41 (ribosomal protein L41)
- RPS12 (ribosomal protein S12)
- RPS27 (ribosomal protein S27)
- SLC7A5P2 (solute carrier family 7 member 5 pseudogene 2)
- TMSB4X (thymosin beta 4 X-linked)
- TPT1 (tumor protein, translationally-controlled 1)
- UBA52 (ubiquitin A-52 residue ribosomal protein fusion product 1)
- UBB (ubiquitin B)
